# abnormality of pyruvate family amino acid metabolism

Organism: Homo sapiens
Source: Harmonizome dataset HPO Gene-Disease Associations
Set type: phenotype
Association: gene-phenotype associations by mapping disease genes to disease phenotypes
Measurement: association by data aggregation

An abnormality of a pyruvate family amino acid metabolic process. (Human Phenotype Ontology, HP_0010915)

Genes (8):
CA5A FBXL4 MRPL3 MTO1 PC PDHA1 PDHX TMEM70

Link: http://compbio.charite.de/hpoweb/showterm?id=HP:0010915
